Organism: Xenopus tropicalis
Source: Gene Ontology annotations
Aspect: biological process
Evidence codes: IBA biological aspect of ancestor

Genes annotated directly (1):
- ptger3 (prostaglandin E receptor 3): involved in, IBA

GO term: negative regulation of gastric acid secretion
Any process that decreases the rate frequency or extent of gastric secretion. Gastric secretion is the regulated release of gastric acid (hydrochloric acid) by parietal or oxyntic cells during digestion.
Identifier: GO:0060455
Parent terms: is a negative regulation of secretion; is a regulation of gastric acid secretion; is a negative regulation of digestive system process
Regulates: negatively regulates gastric acid secretion
